KitReceptor
Homo sapiens, NetPath, Enrichment Map gene sets

Genes (58):
- RDX (radixin)
- GRB7 (growth factor receptor bound protein 7)
- SOCS1 (suppressor of cytokine signaling 1)
- EP300 (EP300 lysine acetyltransferase)
- SOCS4 (suppressor of cytokine signaling 4)
- RPS6KA1 (ribosomal protein S6 kinase A1)
- GSK3B (glycogen synthase kinase 3 beta)
- MAPK8 (mitogen-activated protein kinase 8)
- STAT5B (signal transducer and activator of transcription 5B)
- KITLG (KIT ligand)
- SPRED1 (sprouty related EVH1 domain containing 1)
- YES1 (YES proto-oncogene 1, Src family tyrosine kinase)
- WIPF1 (WAS/WASL interacting protein family member 1)
- WAS (WASP actin nucleation promoting factor)
- PRKCB (protein kinase C beta)
- SOS1 (SOS Ras/Rac guanine nucleotide exchange factor 1)
- MTOR (mechanistic target of rapamycin kinase)
- SOCS5 (suppressor of cytokine signaling 5)
- RPS6KB1 (ribosomal protein S6 kinase B1)
- RAF1 (Raf-1 proto-oncogene, serine/threonine kinase)
- RPS6 (ribosomal protein S6)
- FES (FES proto-oncogene, tyrosine kinase)
- CDK2 (cyclin dependent kinase 2)
- TNFRSF10A (TNF receptor superfamily member 10a)
- IL7R (interleukin 7 receptor)
- FYN (FYN proto-oncogene, Src family tyrosine kinase)
- EPOR (erythropoietin receptor)
- SRC (SRC proto-oncogene, non-receptor tyrosine kinase)
- RELA (RELA proto-oncogene, NF-kB subunit)
- CRKL (CRK like proto-oncogene, adaptor protein)
- GYS1 (glycogen synthase 1)
- MAPK14 (mitogen-activated protein kinase 14)
- CLTC (clathrin heavy chain)
- JUN (Jun proto-oncogene, AP-1 transcription factor subunit)
- STAT1 (signal transducer and activator of transcription 1)
- PRKCA (protein kinase C alpha)
- CRK (CRK proto-oncogene, adaptor protein)
- TEC (tec protein tyrosine kinase)
- PIK3R1 (phosphoinositide-3-kinase regulatory subunit 1)
- KIT (KIT proto-oncogene, receptor tyrosine kinase)
- CSF2RB (colony stimulating factor 2 receptor subunit beta)
- SOCS6 (suppressor of cytokine signaling 6)
- MAPK1 (mitogen-activated protein kinase 1)
- FGR (FGR proto-oncogene, Src family tyrosine kinase)
- INPP5D (inositol polyphosphate-5-phosphatase D)
- EZR (ezrin)
- EIF4EBP1 (eukaryotic translation initiation factor 4E binding protein 1)
- HRAS (HRas proto-oncogene, GTPase)
- MSN (moesin)
- PTPRU (protein tyrosine phosphatase receptor type U)
- MATK (megakaryocyte-associated tyrosine kinase)
- JAK3 (Janus kinase 3)
- PTPN11 (protein tyrosine phosphatase non-receptor type 11)
- PIK3CA (phosphatidylinositol-4,5-bisphosphate 3-kinase catalytic subunit alpha)
- ATF2 (activating transcription factor 2)
- MAPK12 (mitogen-activated protein kinase 12)
- GRAP (GRB2 related adaptor protein)
- MAD2L1 (mitotic arrest deficient 2 like 1)
